Organism: Drosophila melanogaster
Source: TFLink, small- and large-scale evidence

Targets (2):
ras, aurA

Transcription factor: BEAF-32 (Boundary element-associated factor of 32kD)
